Cell type: Endothelial cell, Vocal cord, Laryngeal Squamous Cell Carcinoma
Species: Homo sapiens
Database: CellMarker 2.0
Cell Ontology: CL:0000115
Papers: Cellular heterogeneity landscape in laryngeal squamous cell carcinoma. International journal of cancer 2020 (PMID 32638385)
Tissue: Vocal cord
Condition: Laryngeal Squamous Cell Carcinoma

Marker genes (1):
- AQP1 (aquaporin 1 (Colton blood group)): experiment (PMID 32638385)
